# NKX6-3 (NK6 homeobox 3)

Organism: Homo sapiens
Source: ChEA3 tissue library, hematopoietic
Content: genes co-expressed with the factor in samples of this tissue

Co-expressed genes (300):
RP5-1174J21.2 ZBTB6 ASB13 FBXO41 IQCK TDRD3 SLC44A3 LRRC26 RP11-460N20.3 AK3P3 HMGB1P31 MAP2K4P1 MRFAP1L1 RP11-508N22.11 TAF9BP1 GHC-210E9.2 SMG1P2 ACTP1 RPL31P57 CTD-2007H13.1 LINS1 CR848007.5 CR769776.3 PHLDB2 ZNF101P2
ISCA1 RP11-114H24.4 DUSP26 RAD17P1 PRDM2 RP11-3K24.1 FAM32A ATXN1L COBL PRR13P3 CEP164P1 RP11-15H20.8 IGHVII-44-2 METAP1 KLHL18 OFD1 RP1-180M12.1 RPSAP38 SMG1P5 PANK3 RP11-546M4.1 AC073264.6 RPL15P21 NFE2L3P1 NEK9
UBXN2B NPPC BTBD7 RP5-1187M17.10 SMAD2 RTP1 RP11-737O24.3 RP11-407P2.1 RPL21P127 SELENOT TIAM2 ACTBL2 BCRP2 SLC2A3P1 ODR4 TERF2IP POLR2B RP11-12J10.3 ZNF608 PATE2 TVP23C-CDRT4 HAUS1P2 ACTR10 ALDH5A1 RORC
MTO1 TSN RNGTT PIGF ING1 TNFSF10 RP11-863K10.4 LRP2BP DDX51 RP11-268I9.1 NSMCE2 OPALIN TSGA10IP RP4-800M22.2 MME ATP6AP2 RDM1 STX4 FOXO6 GLMN KRTAP26-1 OIP5 SCGB2A2 AGAP5 C6orf62
RP1-228P16.7 JMJD1C RP3-382I10.7 AKAP8L HIF1AN CYTH3 RP11-271C24.3 MYO18A PPP3CC DDIT3 SIRT6 RPL19P11 SETDB1 SMIM21 ZNF706 RP11-447L10.1 NLRP8 RP1-128M12.3 HMGB1P13 CRYZ IGHV5-78 ZDHHC17 RP11-318K12.3 UXS1 TBC1D29P
UCN DDA1 TMEM156 TTI2 ORAI3 ELOA KDM1B RECQL SAMM50P1 RP11-140C5.3 RP5-1189B24.1 LKAAEAR1 NDC80 WBP2NL MYH11 CYFIP2 MTAP PDCD2L RP3-401D24.1 RP11-270C12.3 RBPJP6 RP11-717K11.2 NFE2L3 TMEM198B STMN1
RP11-51F16.9 SLC38A11 RNFT2 SLC35E2B LRRC77P NELL1 RP11-17M15.2 SMPD4P2 HMHB1 RPL5P26 WIPI2 CH17-431G21.1 AUTS2 CALCOCO2 LNX1 FBXL3 RPL36AP51 CCDC81 TP53INP1 MBTD1 TEX101 MALT1 RPL39P36 UBE2D1 KLHDC10
C16orf82 FAM24B SORBS3 MGAT5B UBE2N N4BP1 HBP1 TOP2B TENT2 PAIP1 ZNF669 RP11-278L15.6 CMTM1 TULP1 DNAJC25 TRMT6 ZNF813 DPAGT1 RP11-64D22.1 UBE2NL RP3-347M6.2 RP11-346C16.4 RAB41 TMEM263 KCNK2
SUSD3 RP1-159M24.1 RP1-303A1.1 ZBTB4 ARL6IP5 RPL7AP10 KBTBD6 RACGAP1 DYNC1LI2 RELL1 EXOSC7 UHRF1 IQSEC1 SMG1P1 ANKDD1A AIDA MOB1A ARHGDIG NREP SLCO1C1 ZBED5 ZNF596 GLIPR1L1 AC005752.10 MLXIP
CTD-3214H19.12 SMG1P4 IGLL1 CD302 GAPDHP55 STK39 ZMIZ1 RP11-603J24.7 CH17-13I23.3 RP11-206F17.2 TRPC3 PARD6B TFF2 HSPA14 TCF3 CCND3 SETD1B NAA20 PAG1 MAP4K5 ALDH18A1 KCNA3 PCMTD2 ZNF83 ARL2-SNX15
RP11-403N16.5 GDF11 CLEC16A PCNAP3 MRPL35 IGHVII-78-1 DPYD RPS26P8 AMD1P4 LIPN EDEM1 PIK3C2B FOXI2 DUXA RP11-344P13.3 ABI1 ADCY4 UBE2G1 STK31 BAZ2B OFD1P17 AC125232.1 TPM3P4 GNG2 HMGN2P36
NOD1 AIP TVP23B PPP1R2 FAM53B APBB1IP FBXW12 OCEL1 ADGRD1 CNTNAP5 NMUR1 ELOVL5 ABCB8 LTB ODAD2 SLC35F1 MAPK10 ANOS2P ZMAT1 MVB12B ZFAND5 CTB-50E14.5 AC093838.4 GCA B9D2
